Organism: Homo sapiens
Source: Gene Ontology annotations
Aspect: biological process
Evidence codes: IEA electronic annotation; ISS sequence or structural similarity

Genes annotated directly (3):
- KCNB1 (potassium voltage-gated channel subfamily B member 1): involved in, ISS; IEA
- OXT (oxytocin/neurophysin I prepropeptide): involved in, IEA
- STX1A (syntaxin 1A): involved in, ISS; IEA

GO term: positive regulation of norepinephrine secretion
Any process that increases the frequency, rate or extent of the regulated release of norepinephrine.
Identifier: GO:0010701
Parent terms: is a regulation of norepinephrine secretion; is a positive regulation of catecholamine secretion
Regulates: positively regulates norepinephrine secretion
